Gene set: HP_ABSENT_TIBIA
Species: Homo sapiens
Database: MSigDB 2026.2.Hs, Human Phenotype Ontology
Description: Absent tibia. Absence of the tibia. [https://orcid.org/0000-0002-0736-9199]
Exact source: HP:0009556

Members (8):
- DYNC2H1 (dynein cytoplasmic 2 heavy chain 1)
- FLVCR1 (FLVCR choline and heme transporter 1)
- PITX1 (paired like homeodomain 1)
- LONP1 (lon peptidase 1, mitochondrial)
- GLI3 (GLI family zinc finger 3)
- ATP7A (ATPase copper transporting alpha)
- CHD7 (chromodomain helicase DNA binding protein 7)
- LMBR1 (limb development membrane protein 1)
